FIGNL1 (Homo sapiens): relations recorded in curated interaction databases

FIGNL1 interacts with AARSD1 (IntAct/BioGRID) [PMID 28514442]; AVIL (IntAct/BioGRID) [PMID 28514442, 33961781]; AZU1 (IntAct/BioGRID) [PMID 28514442]; CALD1 (IntAct/BioGRID) [PMID 26496610]; CD6 (BioGRID) [PMID 33961781]; CFTR (IntAct) [PMID 26618866]; CLEC12B (BioGRID) [PMID 33961781]; DDA1 (BioGRID) [PMID 37689310]; DDRGK1 (BioGRID) [PMID 32807901]; DMC1 (BioGRID) [PMID 29608566]; DUSP16 (BioGRID) [PMID 33961781]; E2F1 (BIND) [PMID 12808131]; F9 (IntAct/BioGRID) [PMID 28514442]; FIRRM (IntAct/BioGRID) [PMID 26496610, 29608566]; GCC1 (IntAct/BioGRID) [PMID 32296183]; GFPT2 (IntAct/BioGRID) [PMID 28514442]; GYPA (BioGRID) [PMID 33961781]; H1-4 (IntAct/BioGRID) [PMID 30021884]; HSPA1L (BioGRID) [PMID 22939629]; IDH1 (IntAct/BioGRID) [PMID 27229929]; ITGB1BP1 (IntAct/BioGRID) [PMID 25416956]; JPT2 (IntAct/BioGRID) [PMID 28514442, 33961781]; JUN (IntAct) [PMID 25609649]; KCNE3 (BioGRID) [PMID 33961781]; KCNS3 (IntAct/BioGRID) [PMID 28514442].
FIGNL1 interacts with KDM1A (IntAct/BioGRID) [PMID 23455924]; LRATD1 (BioGRID) [PMID 33961781]; LY86 (BioGRID) [PMID 33961781]; LYZL1 (IntAct/BioGRID) [PMID 28514442]; LYZL2 (IntAct/BioGRID) [PMID 28514442, 33961781]; MIF (BioGRID) [PMID 35271311]; NCAPH2 (IntAct/BioGRID) [PMID 28514442, 33961781]; NCKAP5 (BioGRID) [PMID 33961781]; NTRK1 (BioGRID) [PMID 25921289]; NUDT14 (BioGRID) [PMID 33961781]; PLA2G10 (IntAct/BioGRID) [PMID 28514442]; PLEKHA4 (BioGRID) [PMID 31091453]; POTEI (IntAct/BioGRID) [PMID 28514442]; PTGES3L-AARSD1 (IntAct/BioGRID) [PMID 28514442]; QKI (BioGRID) [PMID 33961781]; RABL2A (IntAct/BioGRID) [PMID 28514442]; RAD51 (IntAct/BioGRID) [PMID 23754376, 28514442, 29608566, 33961781]; RFXANK (IntAct/BioGRID) [PMID 28514442]; RHEX (IntAct/BioGRID) [PMID 26186194, 28514442, 33961781]; RHOT2 (BioGRID) [PMID 32877691]; SEMA4C (BioGRID) [PMID 33961781]; SPIDR (IntAct/BioGRID) [PMID 23509288, 23754376, 31665741]; SPRTN (BioGRID) [PMID 33567341]; SWSAP1 (IntAct/BioGRID) [PMID 30926776, 31665741]; TAF1 (BIND) [PMID 12808131].
FIGNL1 interacts with TDRD3 (IntAct/BioGRID) [PMID 26496610]; THAP11 (IntAct/BioGRID) [PMID 26496610]; TIPARP (BioGRID) [PMID 35439318]; TKT (IntAct/BioGRID) [PMID 28514442]; TLE3 (BioGRID) [PMID 37689310]; TMEM25 (IntAct/BioGRID) [PMID 28514442]; TNFRSF1B (BioGRID) [PMID 33961781]; TNXB (IntAct/BioGRID) [PMID 28514442, 33961781]; TSC22D3 (IntAct/BioGRID) [PMID 26496610]; UNC93B1 (IntAct/BioGRID) [PMID 30833792]; VCP (BioGRID) [PMID 29599191]; VCPIP1 (IntAct/BioGRID) [PMID 28514442, 33961781]; ZC3H11A (BioGRID) [PMID 33961781]; ZSWIM7 (IntAct) [PMID 31665741].